StemCell_Macaulay07_516genes
Homo sapiens, GeneSigDB

Table S2b. List of  MK up-regulated genes

Tissue: Stem Cell
Study organism: Human
Platform: Custom cDNA Array
Source paper: PMID 17192395, TableS2b1

Genes (503):
LAT2, GPD2, CD99L2, TUBB1, ITGA2B, CPXM1, PTGER3, PSMB8, NT5C3A, SPINT2, SCAMP2, MDK, KLHL29, ARHGAP18, ADA, ZBTB16, SMARCB1, LIMA1, CNPY3, ACP6, CARD19, EMILIN1, IRF5, KCNRG, SYT11,
TSNAX, RITA1, MEF2C, GALK1, NT5C, SDF2L1, NFU1, FAIM, SUCNR1, DOK2, HACD1, HPCAL1, MEIS1, SEPTIN5, UBE2C, ATP2A3, PLAC8, MAPK12, SLC2A9, GJA4, PLP2, TCEAL3, PLEKHO1, RCBTB2, GMFG,
TSPAN32, STARD3NL, MSN, NUDT3, LGALS12, RESF1, PAPSS1, TSPAN15, LST1, PCSK6, ABI1, MICAL1, ARHGAP42, POLM, KCNIP2, CDK2AP2, NAT8, IFITM2, PGM1, CMAS, DOK3, CXCR4, CTRL, ARF3, HLA-DPA1,
GP1BA, PARVG, ABHD17AP5, CBLL1, PLPP5, TCEAL4, CYTH2, ACTR3, ASL, PFKP, ARPC2, RAB32, ELF4, C3orf52, UBASH3B, PLCB2, THBS1, CD74, PROS1, SLC67A1, DDTL, TUBA4A, RSU1, AMPD2, H4C9,
ACTN1, NREP, TMEM45A, NFKBIA, PHYKPL, PTAFR, NDUFA5, RAB33A, ITGA6, CIB3, TRAPPC6A, AACS, ARRB1, MAGEE1, FYB1, CCL5, LSS, PDE6G, SERPINB6, PDGFA, ALPK1, AKIRIN2, STX11, KDM2A, MYO1F,
ATP13A2, ACSF2, PDLIM7, VASP, FCER1A, ROBO3, VSIG2, BBLN, PF4, NEURL2, GIPC1, ART4, EVA1B, SERPINB1, AASS, ZNF175, SEPTIN11, ZC4H2, JAK1, GGTLC1, NOTCH4, PPIB, CCDC85B, HYI, APOB,
MAPKAPK3, DNAJB5, TAPBPL, TRPM4, ABHD4, GSN, CLIC1, PIMREG, NBEAL2, TBXAS1, GIT1, CD4, MED12L, PMM2, FNBP1L, CD84, PPARG, APBA2, FYN, NCKAP1L, CAV1, UBA7, CATSPER1, SLA, STOM,
ILK, CCND1, DAD1, GRSF1, SPATA20, FKBP1B, CYTH4, ARMCX1, RRN3, DAP, SLC29A2, PRKACB, SYPL1, BMAL1, PTPN6, MSRB2, VAV1, SMYD3, PRKCD, CLIP2, LOXL3, PYCARD, OAS3, CD69, CRYL1,
PCYOX1L, ANXA11, CAV2, GNAQ, ARHGAP9, BTBD2, LAMB2, SLCO3A1, TMEM63A, LTBP1, CDKL1, PDLIM1, CASP7, SPA17, TTC38, IKBKE, CNN2, NAA38, PGAP4, MGMT, ITPKA, CAMK1, PNKD, H2BC11, NIT2,
SPNS1, TTC27, LAMTOR1, HMG20B, ERG, RAB8A, IL9R, TCEAL8, HYAL3, TCEAL9, PRR5L, LY6G5C, PPP1R14A, PTP4A1, HLA-G, NHERF1, GRAP, ROBO2, SPTB, EVL, BACE2, NR1H3, SEMA6C, DNM1L, PRSS50,
SH3BGRL2, RGS3, DGKD, SNRPN, PTP4A3, PLXDC2, HOMER2, CD9, EMD, ARHGDIA, IFITM3, MEST, CYFIP1, MATK, TSPAN18, RTN4, CTDSPL, G3BP2, FOSL1, SWT1, MYLK, SLC20A2, RP11-195F19.5, NPDC1, ALDH1A1,
SELP, MTSS1, WDFY2, WRNIP1, TNFRSF14, COMT, SSR1, PLSCR3, BATF, TAGLN2, RAMP1, FES, TM2D2, MAFG, HSD17B14, GALNT14, TMEM40, ADAM10, PIK3R5, ANPEP, TREML2, HLA-DMA, TNFRSF1A, WFDC1, RGS14,
PLCG2, CXCL2, SLA2, AOAH, KIAA0513, XBP1, HEXIM1, PACC1, ASB7, CTSW, FLNA, ENPEP, DEF6, CYFIP2, NRDE2, SLC44A1, ASB9, DENND1C, RARG, SPR, CACNA2D3, SNAPC3, AGO1, MAX, FCER1G,
DBP, SLC16A3, CCDC106, NT5M, SLC39A4, ARPC1B, SULT1A2, VCL, TPM2, TCEA2, SNCA, ST8SIA2, RSPH1, PECAM1, GNG11, NLRX1, BID, FUT8, CD40, DLGAP4, MANF, ITPKB, ACTA2, PYROXD2, UPP1,
ICAM2, CFP, EPHX2, INSIG1, CCND3, HLA-B, AKR1B1, CARMIL1, MYL12A, DNMT3B, RP11-330H6.5, RNF130, LIPA, RHO, ARHGAP45, KRT15, RAB14, HLA-DRB3, OBSL1, TGFB1I1, VWF, GK2, VGLL4, CGRRF1, CAMK2G,
PPBP, SLX1B, LIMS1, MGLL, HMMR, TMSB4Y, VANGL1, PAPSS2, PEPD, CREB3L4, ATP8A1, NINJ2, TRO, CXCL1, FERMT3, PRMT2IP, NID1, MYO10, CBFB, PDIA4, TRIM8, PRDM4, TFEC, HLA-DPB1, XYLT2,
TSC22D3, AC092653.5, MED31, RRAS, NLRC5, TEX264, NEK6, TRAM1, KIF2A, GPX7, PLXNB2, ARHGDIB, GNG7, ELMO2, MGME1, TM7SF2, GPX1P1, SOD2, STXBP2, GSTM4, IL21R, NKX2-1, GIT2, TPM4, AGPAT2,
OGG1, DKK1, PTPRCAP, MYCT1, CSRP1, ZYX, GP9, ST3GAL6, ARHGAP25, TCEAL1, MLC1, ABHD17A, MOB3A, PRTFDC1, ACTB, SLC24A3, DNAAF3, NR1I3, ZNF564, DDAH2, BBS1, GPR171, CDIP1, CASP4, INSIG2,
DAB2, DUSP22, MACO1, TSPAN9, PSTPIP2, AP1S2, ADGRG1, VAMP3, ROCK2, ARL6IP5, ING2, SQOR, LIMD2, C7orf25, CAP1, MAGED1, DHCR24, QSOX1, TACC1, SEPTIN4, LCP2, PCDH20, PTPN12, AP1M1, CLU,
GAS2L1, AP001885.1, ADNP, RGS18, HINT2, PPIF, FHOD1, ANGPT1, PDK2, RIPOR2, EFNB1, SLC50A1, BTN3A3, COX16, SERPINE2, REX1BD, PLAAT4, COTL1, HGD, TCEAL2, ACTC1, PLGRKT, APH1B, AC010282.1, FKBP10,
NRP1, NCF4, NPR3
